Organism: Bos taurus
Source: Gene Ontology annotations
Aspect: cellular component
Evidence codes: IDA direct assay

Genes annotated directly (1):
- AQP1 (aquaporin 1): located in, IDA PMID:18511498

GO term: dense core granule membrane
The lipid bilayer surrounding a dense core granule.
Identifier: GO:0032127
Synonyms: dense core vesicle membrane
Parent terms: is a secretory granule membrane; part of dense core granule
